endothelium development
Gallus gallus, Gene Ontology annotations

The process whose specific outcome is the progression of an endothelium over time, from its formation to the mature structure. Endothelium refers to the layer of cells lining blood vessels, lymphatics, the heart, and serous cavities, and is derived from bone marrow or mesoderm. Corneal endothelium is a special case, derived from neural crest cells.

Identifier: GO:0003158
Parent terms: is a epithelium development
Child terms with annotated genes: morphogenesis of an endothelium (4); endothelial cell differentiation (37); glomerular endothelium development (2)
Aspect: biological process
Evidence codes: IEA electronic annotation

Genes annotated directly (2):
- CD34 (CD34 molecule): involved in, IEA
- KDR (kinase insert domain receptor): involved in, IEA

Further genes annotated to more specific terms (39):
A0A8V0Z084, A0A8V1AKK7, AMOTL2, ANXA2, ATVR1, BMPR2, BSG, CDH5, COL18A1, CTNNB1, CUL3, DLL1, DLL4, DSP, EMID1, EZR, FBN1, FSTL1, HPSE, KCTD10, MARVELD2, MSN, NOTCH1, NR2F2, NRG1,
PECAM1, PPP1R16B, PROX1, RAP1B, RAPGEF2, RAPGEF3, RBPJ, RDX, STC1, TJP1, TJP2, TJP3, UBIAD1, VEGFRKDRL
